GO term: positive regulation of mitotic cell cycle spindle assembly checkpoint
Species: Xenopus tropicalis
Database: Gene Ontology annotations
Description: Any process that increases the rate, frequency, or extent of the mitotic cell cycle spindle assembly checkpoint, a cell cycle checkpoint that delays the metaphase/anaphase transition of a mitotic nuclear division until the spindle is correctly assembled and chromosomes are attached to the spindle.
Identifier: GO:0090267
Parent terms: is a positive regulation of cell cycle process; is a positive regulation of spindle checkpoint; is a regulation of mitotic cell cycle spindle assembly checkpoint
Regulates: positively regulates mitotic spindle assembly checkpoint signaling
Aspect: biological process
Evidence codes: ISS sequence or structural similarity

Genes annotated directly (1):
- ndc80 (NDC80 kinetochore complex component): acts upstream of or within, ISS
